Organism: Mus musculus
Source: Gene Ontology annotations
Aspect: molecular function
Evidence codes: IDA direct assay; ISO sequence orthology; ISS sequence or structural similarity

Genes annotated directly (2):
- Rad51ap1 (RAD51 associated protein 1): enables, ISS; ISO
- Hmga1 (high mobility group AT-hook 1): enables, IDA (occurs in mitochondrion) PMID:15893306

Further genes annotated to more specific terms (5):
- Blm (Bloom syndrome, RecQ like helicase)
- Wrn (Werner syndrome RecQ like helicase)
- Pot1b (protection of telomeres 1B)
- Pot1a (protection of telomeres 1A)
- Recql4 (RecQ protein-like 4)

GO term: D-loop DNA binding
Binding to a DNA D-loop. A D-loop is a three-stranded DNA structure formed by the invasion of a single DNA strand that base pairs with one strand of duplex DNA, while the rest of the double-stranded DNA does not unwind.
Identifier: GO:0062037
Synonyms: DNA displacement loop binding
Parent terms: is a DNA secondary structure binding
Child terms with annotated genes: telomeric D-loop binding (5)
